AKR1C8 (Homo sapiens): relations recorded in curated interaction databases

AKR1C8 interacts with CASP6 (IntAct) [PMID 32814053]; COQ8A (IntAct) [PMID 32814053]; LAMP2 (IntAct) [PMID 32814053]; PRPF40A (IntAct) [PMID 32814053]; SH3GLB1 (IntAct) [PMID 32814053]; TRIM55 (IntAct) [PMID 31391242].